Organism: Homo sapiens
Source: Harmonizome dataset InterPro Predicted Protein Domain Annotations
Set type: protein domain
Association: protein-protein domain associations by sequence similarity to domain signatures
Measurement: association by computational motif search

Genes (8):
ITGB8, ITGB5, ITGB4, ITGB1, ITGB7, ITGB3, ITGB2, ITGB6

Gene list: Integrin beta subunit, N-terminal
Link: https://www.ebi.ac.uk/interpro/entry/IPR002369
